# TG(24:0/18:1(11Z)/20:4(5Z,8Z,11Z,14Z))

Organism: Homo sapiens
Source: Harmonizome dataset HMDB Metabolites of Enzymes
Set type: metabolite
Association: protein-metabolite associations by manual literature curation
Measurement: association by literature curation

Genes (34):
- MOGAT3 (monoacylglycerol O-acyltransferase 3)
- CETP (cholesteryl ester transfer protein)
- MOGAT2 (monoacylglycerol O-acyltransferase 2)
- MGLL (monoglyceride lipase)
- CD36 (CD36 molecule (CD36 blood group))
- APOB (apolipoprotein B)
- APOE (apolipoprotein E)
- CPT1A (carnitine palmitoyltransferase 1A)
- APOC3 (apolipoprotein C3)
- CES1 (carboxylesterase 1)
- PNPLA4 (patatin like domain 4, phospholipase and triacylglycerol lipase)
- APOA1 (apolipoprotein A1)
- LIPE (lipase E, hormone sensitive type)
- LPL (lipoprotein lipase)
- DGAT1 (diacylglycerol O-acyltransferase 1)
- CPT1B (carnitine palmitoyltransferase 1B)
- DGAT2 (diacylglycerol O-acyltransferase 2)
- MOGAT1 (monoacylglycerol O-acyltransferase 1)
- P4HB (prolyl 4-hydroxylase subunit beta)
- LIPG (lipase G, endothelial type)
- PNLIPRP1 (pancreatic lipase related protein 1)
- LIPF (lipase F, gastric type)
- PNPLA3 (patatin like domain 3, 1-acylglycerol-3-phosphate O-acyltransferase)
- CEL (carboxyl ester lipase)
- PNLIPRP2 (pancreatic lipase related protein 2 (gene/pseudogene))
- CPT2 (carnitine palmitoyltransferase 2)
- PLB1 (phospholipase B1)
- LIPC (lipase C, hepatic type)
- APOA4 (apolipoprotein A4)
- MTTP (microsomal triglyceride transfer protein)
- SLC27A1 (solute carrier family 27 member 1)
- PNLIP (pancreatic lipase)
- LIPA (lipase A, lysosomal acid type)
- APOA5 (apolipoprotein A5)

Link: http://www.hmdb.ca/metabolites/HMDB47234
